# lysate

Organism: Homo sapiens
Source: Harmonizome dataset GeneRIF Biological Term Annotations
Set type: biological term
Association: gene-biological term associations from literature-supported statements describing functions of genes
Measurement: association by literature curation

Genes (13):
- AHSA1 (activator of HSP90 ATPase activity 1)
- CSNK2A1 (casein kinase 2 alpha 1)
- CTSB (cathepsin B)
- CTSD (cathepsin D)
- CXCL8 (C-X-C motif chemokine ligand 8)
- GPHA2 (glycoprotein hormone subunit alpha 2)
- GPHB5 (glycoprotein hormone subunit beta 5)
- HSP90AA1 (heat shock protein 90 alpha family class A member 1)
- MDM2 (MDM2 proto-oncogene)
- MIR122 (microRNA 122)
- PON3 (paraoxonase 3)
- PTEN (phosphatase and tensin homolog)
- TP53 (tumor protein p53)
